Set: MP_ABNORMAL_FEMALE_REPRODUCTIVE_SYSTEM_MORPHOLOGY
Species: Mus musculus
Database: MSigDB 2026.2.Mm, Mammalian Phenotype Ontology
Description: any structural anomaly of the organs associated with producing offspring in the sex that bears the offspring
Exact source: MP:0001119

Members (751):
Il33, Fst, Rec8, B9d2, Ghr, Drgx, Chic2, Edn2, Nr5a2, Zcwpw1, Kif13a, Bmi1, Cldn18, Mertk, Tac2, Hoxa5, Syce3, Ccl28, Zc3h12b, Trp73, Lrp6, Brme1, Cep55, Nr5a1, Terb1,
Fam199x, Camk4, Plcb4, Gclm, Safb, Psen1, Ddr2, Scai, Galp, Exo1, Bcl2, Slc17a8, Nanos3, Tgfb2, Snx22, Hcst, Comt, Wt1, H1f0, Shld1, Krt14, Slco6d1, Ube3a, Phb2, Zp2,
Top6bl, Tcf21, Lhx1, Six6, Chst2, Wdr11, Tmem160, Cdk2, Cbl, Maf, Hsf2, Fancf, Asah1, Ubb, Casr, Chd2, Cdh5, Brd9, Mgrn1, Spata46, Men1, Adm2, Slc30a4, Cga, Cxcl12,
Phka1, Sirt1, Cftr, Cxcl17, Map3k8, Il6ra, Esr1, Cpeb1, Cand1, Antkmt, Osr1, Six1, Slitrk2, Ulk3, Cadps2, Tmem107, Stk35, Mad2l2, Syce2, G2e3, Ncoa1, Prokr2, Tial1, Prdm8, Gja1,
Mcmdc2, Apc, Nos3, Fau, Sec61b, Ctsk, Gab3, Fshr, Cyp19a1, Inha, Tnfrsf11b, Redic1, Naa10, Prop1, Atp10a, Irs2, Kcnn4, Nr2c2, Dtnbp1, Mst1r, Cyp27b1, Zc2hc1c, Dipk2b, Papolb, Cacnb4,
Lpin2, Bmf, Terb2, Gata4, Efna5, Pja1, Antxr1, Epha1, Crabp1, Tlr4, Ccnd2, Cpt1c, Il11ra1, 2210408I21Rik, Rora, Gadd45g, Hacd3, Nsmf, Atp11b, Brca2, Sohlh1, Aqp4, Msh4, Cav3, Il2rg,
Galt, Lepr, Shank1, Impact, Ebna1bp2, Cables1, Gpc3, Nos2, Zcchc8, Prdm9, Hpgd, Kash5, Postn, Coro1c, Coa5, Meioc, Flt3, Fzd1, Ambp, Pin1, Fancm, Wnt9b, Tmem8b, Pdcd4, Btg2,
Sgtb, Dnm2, Sfrp4, Cnot3, Zswim7, Fancc, Cd5, Ptp4a1, Hoxa4, Cd44, Mical2, Gp1bb, Cobll1, Lhcgr, Dhx8, Or1e1c, Bnc1, Msh5, Gja4, Tmco1, Mesd, Pgbd1, Lif, Bcl2l1, Rbm22,
Gmnc, Nme2, Eef2k, Lfng, Gdf9, Foxc1, Nol3, Adgrg6, Fadd, Lgr4, Kitl, Becn1, Mlc1, Prkce, Efemp1, Hirip3, Casp3, 4930447C04Rik, Olfm1, Uchl1, Lztfl1, Parva, Trim13, Ccnb1ip1, Bbs4,
Zp3, Sh3pxd2a, Naa25, Akt1, Gdnf, Clasp1, Adm, Akt2, Kif6, Slc2a5, Mark2, Cbx5, Dact1, Sall4, Tubb4b, Ptger2, Naa38, Tom1l2, Ash1l, Chst8, Apom, Adh6a, Dele1, Zfx, Meiob,
Kiss1r, Ddx24, Nos1, Ak7, Crlf2, Tbpl2, Sra1, Phip, Gpx4, Kpna1, E330023G01Rik, Wnt6, Man2b2, Crtc1, Sybu, Lhx9, Elavl2, Mcidas, Gls2, Rad51c, Lingo2, Tph2, Cyp11b1, Pcyt1b, Ace2,
Fbxw16, Rgl1, Gabrg2, Pax8, Arhgap10, Or1e21, Lrrc38, Faap20, Camk1d, Kcnh8, Amh, Fancg, Taf4b, Mllt6, Spata22, Esrp1, Atr, Ybx2, Ythdc2, Loxl1, Fzd4, Adamtsl3, Sycp2l, Spdya, Il17ra,
Rpe, Cav1, Crybb2, Sh2b1, Fbn1, Btg1, Ptx3, Tyk2, Ptk2b, Meiosin, Midn, Dusp16, Lzts2, Krtap8-1, Nphp1, Ntrk2, Col17a1, Dmc1, Trim25, Arb2a, Wnt4, Hsd17b1, Nr2f2, Lipc, Fanca,
Ptpn14, Morc2b, Sugp1, Cst6, Foxo3, Clpp, Pcsk6, Rab32, Ar, Rsad1, Herc2, Syce1, Antxr2, Abca1, Asb7, Clcnkb, Klf11, Katnal2, Efnb2, Krt72, Plg, Entr1, Sox17, Igf2r, Acsl4,
Hoxa10, Sulf2, Lrp2, Ebf2, Mcm8, Gjb4, Fhl2, Helq, Prss33, Sp4, Mink1, Gng13, Emx2, Ptpn6, Phrf1, Pgr, Tgfbr3l, Abhd2, Acox1, Chd7, Serac1, Scaper, Patl2, Adnp2, Calcrl,
Ikzf4, Il15, Colec10, Evc2, Cdk4, Magel2, Mcm9, Chst3, Smchd1, Prl7d1, Aqp8, Garin1a, Xlr3a, Ptgs1, Smc1b, Alas1, Gabrb1, Sgpl1, Pappa, Hsf2bp, Grem2, Sun1, Slc51b, Bmal1, Med1,
Prss57, Brca1, Otol1, Tiparp, Whrn, Timp1, Zc3hc1, Lats1, Mos, Atm, Rasgrp3, Pebp1, Card11, Prss47, Slc29a3, Il17rc, Ror1, Slit2, 1700028K03Rik, Clec4a4, Scml2, Kif19a, Nemp1, Ddx20, Il9,
Rab39b, Lbr, Setd3, Kit, Ptp4a3, Tomt, Immp2l, Bmp5, Disp3, Nacc1, Figla, Hmga2, Ch25h, Tedc1, Tmem74, Prss35, Cdkn1b, Wnt7a, C1qtnf1, Mipep, Tbx3, Cnga3, Bmpr1b, Lmod3, Anxa1,
Foxn1, Tdrp, Gpatch3, Nhsl2, Pdss1, Plcb1, Sod1, Wrn, Lhb, Kl, Fads2, Gna15, Prkaa1, Ncoa3, Inhba, Swsap1, Hsd17b4, Tex12, Cdc73, Thumpd1, Hmmr, Kremen1, Stra8, Dock4, Vnn3,
Snd1, Gramd2a, Efcab5, Nr1h3, Dazap1, Spo11, Hspg2, Adrm1, Hoxa11, Dcaf15, Ccbe1, Tbl1xr1, Mei4, Mllt10, Satb2, Pdxdc1, Tacr3, Fancd2, Nsmce1, Pdk2, Lhx3, Zfp296, Tmprss6, Lin28a, Casp2,
Arid5b, Ankrd31, Dnah6, Trappc2, Ptgs2, Trim37, Col10a1, Fshb, Fos, Gnpda1, Tmc7, Otx1, Sycp1, Zmynd11, Xpo5, Sparcl1, Acvr1b, Brip1, Spred3, Gnpat, Vrk1, Lmx1a, Rnaseh2a, Dmrta1, Foxl2,
1700034E13Rik, Hsd17b3, Star, Itgb7, Nbn, Rbms1, Cbs, Ap3b1, Btbd7, Tyrobp, Vangl2, Ggt1, Gas2, Rnf135, Cbx2, Cbfa2t2, Bmp15, Ptp4a2, Tcf23, Cebpb, Lhx8, Vdr, Lef1, Nobox, Rad50,
Cfap53, Lig4, Ret, Cdkn1c, Unc5cl, Clic6, Zfp644, Rras2, Ezhip, Islr, Rspo1, Cdk6, Drd2, Gnptab, Pabpc1l, Nr1h2, Wwox, Chst10, Fam185a, Hfm1, Nupr1, Prss21, Agpat2, Gpr149, Ifngr1,
B2m, Atp1a1, Lep, Zfp804a, Trip13, Parp1, Loricrin, Twist1, Mex3b, Mfng, Rnf111, Dnd1, Myo6, Robo2, Sall3, Fancl, Mark4, Gnrhr, Pde11a, Afp, Marchf3, Sspo, Mir505, Errfi1, Tet1,
Cyp7b1, Shh, Dip2c, Nlrp2, Spns3, Ranbp9, Tfap4, Gata5, Gli3, Niban1, Cacna2d2, Trp63, Mettl14, Spidr, Nhlh2, Mvk, Ngdn, Fsd2, Ifng, Dop1a, Nfe2l2, Lypd6, Mrgprb2, Panx2, Rxfp1,
Chmp2b, Bax, Ccs, Prl8a2, Gpa33, Psmc3ip, Agpat1, Mlh1, Gata2, Skida1, Aspm, Sacs, Sohlh2, Erlin1, Prlr, Kbtbd11, Clca1, Ggh, Nnmt, Sox4, Gnrh1, Pole2, Rspo2, Fhip1b, Pxmp2,
Foxj1, Npr2, Dazl, Nfam1, Mks1, Timm13, Rad21l, Smpd3, Esr2, Paxx, Pbld2, Wnt5a, Rfwd3, Tnf, Kif18a, Syngr1, Hoxa13, Zbed3, Ovol1, Pth2, Fgf13, Zglp1, Canx, Elavl1, Lamtor1,
Fcrla, Egfr, Bfsp1, Ppp4r3b, Cenpb, Foxr1, Cr1l, Pbx3, Ahr, Dhx58, Spz1, Tm9sf5, Tnfaip3, Spred1, Csf2, Ewsr1, Fads6, Zp1, Angptl3, Csf1, Fgf20, Cpeb3, Poc5, Cnot7, Fmr1,
Acvr2a, Rec114, Vgf, Lrp11, Pten, Calb1, Col1a1, Mcph1, Faap100, Lamc1, Nr0b1, Aimp1, Ntmt1, Gabrg1, Fat3, Notum, Zfp503, Afdn, Fas, Porcn, Sry, Smad3, Adamts1, Dlg1, Meox2,
Lhfpl2, Selenbp1, Gdap1, Kdm5b, Rab25, Thoc6, Fmo3, Rp9, C2cd3, Sox3, Morc2a, Lrrc8a, Ube2j2, Rnase6, Cct5, Ppm1n, Egr1, Tnfaip6, Cep250, Chuk, Oas1d, Slx4, Pax2, Npc1, Padi4,
Polr3h
